Organism: Homo sapiens
Source: miEAA, MNDR precursor

microRNAs (4):
- hsa-mir-338
- hsa-mir-532
- hsa-mir-597
- hsa-mir-22

microRNA set: Hyperalgesia
